GTEx eQTL 2025
Organism: Homo sapiens
Source: Harmonizome
Significance values for all gene-SNP pairs testing likelihood that SNP affects gene expression

ALDH9A1 (chr1_165687592_GA_G_b38; SNP on Chromosome 1 (Genotype Tissue Expression, rs34072474))
SNAP29 (chr22_20834676_T_C_b38; SNP on Chromosome 22 (Genotype Tissue Expression, rs5760899))
NCMAP (chr1_24581052_G_C_b38; SNP on Chromosome 1 (Genotype Tissue Expression, rs56253708))
SLC5A11 (chr16_24725087_G_C_b38; SNP on Chromosome 16 (Genotype Tissue Expression, rs2547040))
ARL4C (chr2_234290943_G_A_b38; SNP on Chromosome 2 (Genotype Tissue Expression, rs1464264))
KNSTRN (chr15_40361865_G_T_b38; SNP on Chromosome 15 (Genotype Tissue Expression, rs8026523))
GEMIN8 (chrX_14003688_C_T_b38; SNP on Chromosome X (Genotype Tissue Expression, rs1557726))
NPC1 (chr18_23588988_G_GC_b38; SNP on Chromosome 18 (Genotype Tissue Expression, rs11452745))
SPAG16 (chr2_213888580_G_A_b38; SNP on Chromosome 2 (Genotype Tissue Expression, rs4673777))
LRRC37A3, ARHGAP27 (chr17_45680084_C_A_b38; SNP on Chromosome 17 (Genotype Tissue Expression, rs55974014))
STK33 (chr11_8610943_C_A_b38; SNP on Chromosome 11 (Genotype Tissue Expression, rs13328833))
LZTS1 (chr8_20275018_C_T_b38; SNP on Chromosome 8 (Genotype Tissue Expression, rs62499975))
LIPC (chr15_58478324_C_T_b38; SNP on Chromosome 15 (Genotype Tissue Expression, rs7161799))
KANSL2 (chr12_48641889_T_A_b38; SNP on Chromosome 12 (Genotype Tissue Expression, rs7136021))
AURKC (chr19_57231104_G_C_b38; SNP on Chromosome 19 (Genotype Tissue Expression, rs11084490))
DSPP (chr6_7402342_C_T_b38; SNP on Chromosome 6 (Genotype Tissue Expression, rs12200865))
ZMYND12 (chr1_42483146_G_A_b38; SNP on Chromosome 1 (Genotype Tissue Expression, rs12028842))
PCNX4 (chr14_60139225_T_C_b38; SNP on Chromosome 14 (Genotype Tissue Expression, rs397561))
SOAT1 (chr1_179367194_C_T_b38; SNP on Chromosome 1 (Genotype Tissue Expression, rs67545145))
POPDC3 (chr6_105145480_T_C_b38; SNP on Chromosome 6 (Genotype Tissue Expression, rs6925046))
OSCAR (chr19_54109096_C_T_b38; SNP on Chromosome 19 (Genotype Tissue Expression, rs11667012))
PYROXD1 (chr12_21453835_A_T_b38; SNP on Chromosome 12 (Genotype Tissue Expression, rs7980474))
EPB41L1 (chr20_36085949_G_C_b38; SNP on Chromosome 20 (Genotype Tissue Expression, rs2069229))
PILRA (chr7_100353692_A_G_b38; SNP on Chromosome 7 (Genotype Tissue Expression, rs7341507))
AP2A1 (chr19_49786602_G_A_b38; SNP on Chromosome 19 (Genotype Tissue Expression, rs4802623))
PKIA (chr8_78525868_G_T_b38; SNP on Chromosome 8 (Genotype Tissue Expression, rs9693457))
IKBKE (chr1_206478007_C_T_b38; SNP on Chromosome 1 (Genotype Tissue Expression, rs2297543))
USP40 (chr2_233534676_G_A_b38; SNP on Chromosome 2 (Genotype Tissue Expression, rs12615446))
SKIC2 (chr6_31976816_C_T_b38; SNP on Chromosome 6 (Genotype Tissue Expression, rs550671))
NTPCR (chr1_232969255_T_G_b38; SNP on Chromosome 1 (Genotype Tissue Expression, rs12743233))
